# Lymphocyte Count measurement

Organism: Homo sapiens
Source: Enrichr library DisGeNET
Set type: genes associated with a disease
Resource: https://www.disgenet.org

Genes (113):
MARCHF8, ABCG4, ACOXL, ADCY5, ADCY9, AGBL2, ANK1, ANKRD11, ANTXR2, ARHGAP15, ARHGAP45, ARHGEF3, ARRDC2, ARVCF, ATP2B4, BACH2, BCL2, BORCS5, CARINH, CASP8, CBX7, CCR7, CD300LF, CD69, CDH23,
CDKN2A, CLEC16A, CMC1, CX3CR1, CYRIB, DIP2A, DNAH10, DNMT3A, DNMT3B, ELF1, EPS15L1, ETS1, ETV1, EXPH5, FOXP1, FUT7, GCKR, HDAC7, ICAM1, IKBKE, IKZF3, IL2RA, IL7, IRF4, JAZF1,
KLF3, L3MBTL3, LINC01934, LINC02513, LINC02908, LTA, LY9, MACROH2A1, MANBA, MFSD2B, MINK1, MIR4435-2HG, MTHFD1, MYO1G, NINJ2, NLRC5, PAK2, PDYN-AS1, PINX1, PLCB1, PLEK, POU5F1, PPARD, PPP2R3C, PRKAA2,
PRTFDC1, PTPN22, PTPRC, PVT1, RAB37, RAI1, RAP1GAP2, RBMS1, RERE, RIPOR2, RREB1, S1PR1, SAE1, SCD5, SCML4, SETD2, SH2B3, SIGLEC5, SLC35D1, SPHK1, SPIC, SPTA1, SSH2, TBC1D1, TET2,
TLE4, TNFRSF13B, TNFRSF1A, TNIK, TRAF1, TSBP1, TTC28, UBE2L3, UBE2O, VSTM4, ZBTB25, ZBTB38, ZFP36L2
